# normal protein localization to protein aggregate center

Organism: Schizosaccharomyces pombe
Source: PomBase single-locus phenotype annotations

A cell phenotype observed in the vegetative growth phase of the life cycle in which the localization of a protein to protein aggregate centers is normal (i.e. indistinguishable from wild type). Protein aggregate centers are composed of chaperones and misfolded proteins, and are reversibly formed in the nucleus and cytosol to shield thermosensitive proteins from degradation until conditions allow disaggregation and refolding.

Genes whose perturbation gives this phenotype (1):
- hsf1 (DNA-binding transcription factor Hsf1): hsf1+ (wild_type, Overexpression, microscopy) PMID:33386485

Identifier: FYPO:0007815
Synonyms: normal protein localisation to protein aggregate centre; normal protein localization to PAC; normal protein localization to PACs; normal protein localization to protein aggregate center during vegetative growth
Parent terms: is a normal protein localization during vegetative growth
